# EP300 (EP300 lysine acetyltransferase) (part 4 of 15)

Organism: Homo sapiens
Source: GTRD 20.06
Method: at least one ChIP-seq meta-cluster of the factor in the promoter, -1000 to +100 bp from the transcription start site

Bound genes, continued:
CPLX2, CPLX4, CPM, CPN1, CPN2, CPNE1, CPNE2, CPNE3, CPNE4, CPNE5, CPNE6, CPNE7, CPNE8, CPOX, CPPED1, CPQ, CPS1, CPSF1, CPSF1P2, CPSF2, CPSF3, CPSF4, CPSF4L, CPSF6, CPSF7,
CPT1A, CPT1B, CPT1C, CPT2, CPTP, CPVL, CPVL-AS1, CPVL-AS2, CPXM1, CPXM2, CPZ, CR1, CR1L, CR2, CR559946.1, CR559946.2, CR936218.1, CR936218.2, CRABP1, CRABP2, CRACD, CRACDL, CRACR2A, CRACR2B, CRADD,
CRADD-AS1, CRAMP1, CRAT, CRAT37, CRB1, CRB2, CRB3, CRBN, CRCP, CREB1, CREB3, CREB3L1, CREB3L2, CREB3L2-AS1, CREB3L3, CREB3L4, CREB5, CREBBP, CREBL2, CREBRF, CREBZF, CREG1, CREG2, CRELD1, CRELD2,
CREM, CRHR1, CRHR2, CRIM1, CRIM1-DT, CRIP1, CRIP2, CRIP3, CRIPT, CRIPTO, CRIPTO3, CRISP1, CRISP2, CRISP3, CRISPLD1, CRISPLD2, CRK, CRKL, CRLF1, CRLF2, CRLF3, CRLS1, CRMP1, CRNKL1, CROCC,
CROCC2, CROCCP1, CROCCP2, CROCCP3, CROT, CRPP1, CRPPA, CRPPA-AS1, CRTAC1, CRTAM, CRTAP, CRTC1, CRTC2, CRTC3, CRTC3-AS1, CRX, CRY1, CRY2, CRYAB, CRYBA1, CRYBA2, CRYBB2P1, CRYBG1, CRYBG1-AS1, CRYBG2,
CRYBG3, CRYGB, CRYGC, CRYGD, CRYGEP, CRYGN, CRYGS, CRYL1, CRYM, CRYZ, CRYZL1, CRYZL2P, CRYZL2P-SEC16B, CS, CSAD, CSAG1, CSAG4, CSDC2, CSDE1, CSE1L, CSE1L-DT, CSF1, CSF1R, CSF2, CSF2RA,
CSF2RB, CSF2RBP1, CSF3, CSF3R, CSGALNACT1, CSGALNACT1-AS1, CSGALNACT2, CSGALNACT2-DT, CSH2, CSHL1, CSK, CSKMT, CSMD1, CSMD2, CSMD2-AS1, CSMD3, CSNK1A1, CSNK1A1L, CSNK1D, CSNK1E, CSNK1G1, CSNK1G2, CSNK1G2-AS1, CSNK1G3, CSNK2A1,
CSNK2A2, CSNK2B, CSPG4, CSPG4P13, CSPG5, CSPP1, CSRNP1, CSRNP2, CSRNP3, CSRP1, CSRP1-AS1, CSRP2, CSRP3, CST12P, CST13P, CST3, CST5, CST6, CST7, CST9, CSTA, CSTB, CSTBP1, CSTF1, CSTF2,
CSTF2T, CSTF3, CSTF3-DT, CSTP2, CSTPP1, CT62, CT66, CT69, CT70, CT75, CT83, CTAGE1, CTAGE10P, CTAGE11P, CTAGE13P, CTAGE14P, CTAGE16P, CTAGE3P, CTAGE7P, CTB-30L5.1, CTBP1, CTBP1-AS, CTBP1-DT, CTBP2, CTBP2P4,
CTBS, CTC1, CTCF, CTCFL, CTDNEP1, CTDP1, CTDP1-DT, CTDSP1, CTDSP2, CTDSPL, CTDSPL2, CTF1, CTF2P, CTH, CTHRC1, CTHRC1P1, CTIF, CTLA4, CTNNA1, CTNNA1-AS1, CTNNA2, CTNNA3, CTNNAL1, CTNNB1, CTNNBIP1,
CTNNBL1, CTNND1, CTNND2, CTNS, CTPS1, CTPS2, CTR9, CTRB1, CTRB2, CTRC, CTRL, CTSA, CTSB, CTSC, CTSD, CTSE, CTSF, CTSG, CTSH, CTSK, CTSL, CTSL3P, CTSO, CTSS, CTSV,
CTSW, CTSZ, CTTN, CTTNBP2, CTTNBP2NL, CTU1, CTU2, CTXN2, CTXN3, CTXND1, CTXND2, CU104787.1, CUBN, CUEDC1, CUEDC2, CUL1, CUL2, CUL3, CUL4A, CUL4B, CUL5, CUL7, CUL9, CUTA, CUTALP,
CUTC, CUX1, CUX2, CUZD1, CWC15, CWC22, CWC25, CWC27, CWF19L1, CWF19L2, CWH43, CX3CL1, CX3CR1, CXADR, CXCL1, CXCL10, CXCL11, CXCL12, CXCL13, CXCL14, CXCL16, CXCL17, CXCL2, CXCL3, CXCL5,
CXCL6, CXCL8, CXCR2, CXCR3, CXCR4, CXCR5, CXCR6, CXorf38, CXorf58, CXXC1, CXXC1P1, CXXC4, CXXC4-AS1, CXXC5, CXXC5-AS1, CYB561, CYB561A3, CYB561D1, CYB561D2, CYB5A, CYB5B, CYB5D1, CYB5D2, CYB5R1, CYB5R2,
CYB5R3, CYB5R4, CYB5R5, CYBA, CYBB, CYBC1, CYBRD1, CYC1, CYCS, CYCSP23, CYCSP5, CYCSP52, CYCSP53, CYCTP, CYFIP1, CYFIP2, CYGB, CYLC1, CYLC2, CYLD, CYLD-AS1, CYMP-AS1, CYP11A1, CYP17A1, CYP19A1,
CYP1A1, CYP1B1, CYP1B1-AS1, CYP1D1P, CYP20A1, CYP24A1, CYP26A1, CYP26B1, CYP27A1, CYP27B1, CYP27C1, CYP2A6, CYP2AB1P, CYP2AC1P, CYP2B6, CYP2B7P, CYP2C23P, CYP2C56P, CYP2C61P, CYP2C8, CYP2D6, CYP2D8P, CYP2E1, CYP2F1, CYP2J2,
CYP2R1, CYP2S1, CYP2T3P, CYP2U1, CYP2U1-AS1, CYP2W1, CYP39A1, CYP3A4, CYP3A43, CYP3A5, CYP3A52P, CYP3A7, CYP3A7-CYP3A51P, CYP46A1, CYP4A11, CYP4A27P, CYP4B1, CYP4F11, CYP4F12, CYP4F2, CYP4F22, CYP4F27P, CYP4F29P, CYP4F3, CYP4F32P,
CYP4F36P, CYP4F44P, CYP4F8, CYP4V2, CYP4X1, CYP4Z1, CYP4Z2P, CYP51A1, CYP51A1-AS1, CYP7A1, CYP7B1, CYP8B1, CYREN, CYRIA, CYRIB, CYS1, CYSLTR1, CYSLTR2, CYSRT1, CYSTM1, CYTH1, CYTH2, CYTH3, CYTH4, CYTIP,
CYTL1, CYTOR, CYYR1, CYYR1-AS1, CZIB, CZIB-DT, D21S2088E, D2HGDH, DAAM1, DAAM2, DAAM2-AS1, DAB1, DAB1-AS1, DAB2, DAB2IP, DACH1, DACH2, DACT1, DACT2, DACT3, DACT3-AS1, DAD1, DAG1, DAGLA, DAGLB,
DALRD3, DANCR, DAND5, DANT2, DAO, DAOA, DAOA-AS1, DAP, DAP-DT, DAP3, DAPK1, DAPK2, DAPK3, DAPL1, DAPP1, DARS1, DARS1-AS1, DARS2, DAW1, DAXX, DAZAP1, DAZAP2, DAZL, DBF4, DBF4B,
DBF4P3, DBH, DBI, DBIL5P, DBN1, DBNDD1, DBNDD2, DBNL, DBP, DBR1, DBT, DBX1, DBX2, DCAF1, DCAF10, DCAF11, DCAF12, DCAF12L1, DCAF12L2, DCAF13, DCAF15, DCAF16, DCAF17, DCAF4, DCAF4L2,
DCAF5, DCAF6, DCAF7, DCAF8, DCAF8-DT, DCAF8L2, DCAKD, DCANP1, DCBLD1, DCBLD2, DCC, DCD, DCDC1, DCDC2, DCDC2B, DCDC2C, DCHS1, DCHS2, DCK, DCLK1, DCLK2, DCLK3, DCLRE1A, DCLRE1B, DCLRE1C,
DCN, DCP1A, DCP1B, DCP2, DCPH1, DCPS, DCST2, DCSTAMP, DCT, DCTD, DCTN1, DCTN1-AS1, DCTN2, DCTN3, DCTN4, DCTN5, DCTN6, DCTN6-DT, DCTPP1, DCUN1D1, DCUN1D2, DCUN1D3, DCUN1D4, DCUN1D5, DCXR,
DCXR-DT, DDA1, DDAH1, DDAH2, DDB1, DDB2, DDC, DDC-AS1, DDERMMAL, DDHD1, DDHD1-DT, DDHD2, DDI2, DDIAS, DDIT3, DDIT4, DDIT4-AS1, DDIT4L, DDIT4L-AS1, DDN, DDN-AS1, DDO, DDOST, DDR1, DDR2,
DDRGK1, DDTP1, DDX1, DDX10, DDX10P2, DDX11, DDX11-AS1, DDX11L10, DDX11L17, DDX11L2, DDX11L5, DDX17, DDX18, DDX18P3, DDX19A, DDX19A-DT, DDX19B, DDX20, DDX21, DDX23, DDX24, DDX25, DDX27, DDX31, DDX39A,
DDX39B, DDX39B-AS1, DDX3P2, DDX3X, DDX3Y, DDX4, DDX41, DDX42, DDX43, DDX43P2, DDX43P3, DDX46, DDX47, DDX49, DDX5, DDX50, DDX51, DDX52, DDX54, DDX55, DDX55P1, DDX56, DDX59, DDX59-AS1, DDX5P1,
DDX6, DDX60, DDX60L, DEAF1, DECR1, DECR2, DEDD, DEDD2, DEF6, DEF8, DEFA11P, DEFA1B, DEFA4, DEFA6, DEFA7P, DEFA9P, DEFB1, DEFB109F, DEFB110, DEFB112, DEFB119, DEFB121, DEFB122, DEFB124, DEFB126,
DEFB130C, DEFB130D, DEFB132, DEFB135, DEGS1, DEGS2, DEK, DELE1, DELEC1, DEMA1, DENND10, DENND11, DENND1A, DENND1B, DENND1C, DENND2A, DENND2B, DENND2C, DENND2D, DENND3, DENND3-AS1, DENND4A, DENND4B, DENND4C, DENND5A,
DENND5B, DENND5B-AS1, DENND6A, DENND6A-DT, DENND6B, DENR, DEPDC1, DEPDC1-AS1, DEPDC1B, DEPDC4, DEPDC5, DEPDC7, DEPP1, DEPTOR, DERA, DERL1, DERL2, DERL3, DES, DESI1, DESI2, DET1, DEUP1, DEXI, DFFA,
DFFB, DFFBP1, DGAT1, DGAT2, DGAT2-DT, DGAT2L6, DGCR2, DGCR5-1, DGCR6L, DGCR8, DGKA, DGKB, DGKD, DGKE, DGKG, DGKH, DGKI, DGKK, DGKQ, DGKZ, DGLUCY, DGUOK, DGUOK-AS1, DHCR24, DHCR7,
DHCR7-DT, DHDDS, DHDH, DHFR, DHFR2, DHH, DHH-AS1, DHODH, DHPS, DHRS1, DHRS11, DHRS12, DHRS13, DHRS2, DHRS3, DHRS4, DHRS4-AS1, DHRS4L1, DHRS4L2, DHRS7, DHRS7B, DHRS7C, DHRS9, DHTKD1, DHX15,
DHX16, DHX29, DHX30, DHX32, DHX33, DHX34, DHX35, DHX36, DHX37, DHX38, DHX40, DHX57, DHX58, DHX8, DHX9, DIABLO, DIAPH1, DIAPH1-AS1, DIAPH2, DIAPH2-AS1, DIAPH3, DIAPH3-AS1, DICER1, DICER1-AS1, DIDO1,
DIMT1, DIMT1P1, DIO1, DIO2, DIO2-AS1, DIO3, DIO3OS, DIP2A, DIP2A-IT1, DIP2B, DIP2C, DIP2C-AS1, DIP2C-AS2, DIPK1A, DIPK1B, DIPK1C, DIPK2A, DIPK2B, DIRAS1, DIRAS2, DIRAS3, DIRC3, DIS3, DIS3L, DIS3L-AS1,
DIS3L2, DIS3L2P1, DISC1, DISP1, DISP2, DISP3, DIXDC1, DKC1, DKFZP434A062, DKK1, DKK2, DKK2-AS2, DKK3, DKK4, DKKL1, DLAT, DLC1, DLD, DLEC1, DLEU1-AS1, DLEU2, DLG1, DLG1-AS1, DLG2, DLG3,
DLG3-AS1, DLG4, DLG5, DLGAP1, DLGAP1-AS3, DLGAP1-AS4, DLGAP1-AS6, DLGAP2, DLGAP2-AS1, DLGAP3, DLGAP4, DLGAP4-AS1, DLGAP5, DLK1, DLK2, DLL1, DLL3, DLL4, DLST, DLX1, DLX2, DLX2-DT, DLX3, DLX4, DLX5,
DLX6, DMAC2, DMAC2L, DMAP1, DMBT1, DMBT1L1, DMBX1, DMC1, DMD, DMGDH, DMKN, DMP1-AS1, DMPK, DMRT1, DMRT2, DMRT3, DMRTA1, DMRTA2, DMRTB1, DMRTC2, DMTF1, DMTF1-AS1, DMTN, DMWD, DMXL1,
DMXL2, DNA2, DNAAF1, DNAAF10, DNAAF11, DNAAF19, DNAAF2, DNAAF3, DNAAF3-AS1, DNAAF4, DNAAF4-CCPG1, DNAAF5, DNAAF6, DNAAF8, DNAAF9, DNAH1, DNAH10, DNAH11, DNAH12, DNAH14, DNAH17, DNAH2, DNAH3, DNAH5, DNAH5-AS1,
DNAH6, DNAH7, DNAH8, DNAH9, DNAI1, DNAI2, DNAI3, DNAI4, DNAI7, DNAJA1, DNAJA2, DNAJA2-DT, DNAJA3, DNAJA4, DNAJA4-DT, DNAJB1, DNAJB11, DNAJB12, DNAJB13, DNAJB14, DNAJB1P2, DNAJB2, DNAJB4, DNAJB5, DNAJB5-DT,
DNAJB6, DNAJB6P4, DNAJB6P7, DNAJB6P8, DNAJB7, DNAJB9, DNAJC1, DNAJC10, DNAJC11, DNAJC12, DNAJC13, DNAJC14, DNAJC15, DNAJC16, DNAJC17, DNAJC18, DNAJC19, DNAJC19P2, DNAJC19P4, DNAJC2, DNAJC21, DNAJC22, DNAJC24, DNAJC25, DNAJC25-GNG10,
DNAJC27, DNAJC27-AS1, DNAJC28, DNAJC3, DNAJC3-DT, DNAJC30, DNAJC4, DNAJC5, DNAJC5B, DNAJC5G, DNAJC6, DNAJC7, DNAJC8, DNAJC9, DNAJC9-AS1, DNAL1, DNAL4, DNALI1, DNASE1, DNASE1L1, DNASE1L2, DNASE1L3, DNASE2, DNASE2B, DND1,
DNER, DNHD1, DNLZ, DNM1, DNM1L, DNM1P49, DNM2, DNM3, DNMBP, DNMBP-AS1, DNMT1, DNMT3A, DNMT3B, DNMT3L, DNPEP, DNPEP-AS1, DNPH1, DNTTIP1, DNTTIP2, DOC2A, DOC2B, DOCK1, DOCK10, DOCK11, DOCK11P1,
DOCK2, DOCK3, DOCK4, DOCK5, DOCK6, DOCK7, DOCK7-DT, DOCK8, DOCK9, DOHH, DOK1, DOK2, DOK3, DOK4, DOK5, DOK6, DOK7, DOLK, DOLPP1, DONSON, DOP1A, DOP1B, DORIP1, DOT1L, DOT1L-AS1,
DPAGT1, DPCD, DPEP1, DPEP2, DPEP3, DPF1, DPF2, DPF3, DPH1, DPH2, DPH3, DPH5, DPH5-DT, DPH6, DPH6-DT, DPH7, DPM1, DPM2, DPM3, DPP10, DPP10-AS1, DPP3, DPP4, DPP6, DPP7,
DPP8, DPP9, DPP9-AS1, DPPA2, DPPA3P10, DPPA3P7, DPPA4, DPPA5, DPRXP3, DPT, DPY19L1, DPY19L2, DPY19L2P1, DPY19L2P2, DPY19L2P3, DPY19L2P4, DPY19L2P5, DPY19L3, DPY19L3-DT, DPY19L4, DPY19L4P1, DPY30, DPYD, DPYD-AS1, DPYS,
DPYSL2, DPYSL3, DPYSL4, DPYSL5, DQX1, DR1, DRAM1, DRAM1-AS1, DRAM2, DRAP1, DRAXIN, DRC1, DRC10, DRC11, DRC11L, DRC12, DRC2, DRC3, DRC4, DRC5, DRC7, DRC8, DRC9, DRD1, DRD2,
DRD3, DRD4, DRG1, DRG1P2, DRG2, DRGX, DROSHA, DRP2, DSC1, DSC2, DSC3, DSCAM, DSCAM-AS1, DSCAML1, DSCC1, DSCR10, DSCR4, DSCR8, DSCR9, DSE, DSEL, DSEL-AS1, DSG1-AS1, DSG2, DSG2-AS1,
DSG3, DSN1, DSP, DSP-AS1, DSPP, DST, DSTN, DSTNP2, DSTYK, DTD1, DTD1-AS1, DTD2, DTHD1, DTL, DTNA, DTNA-AS1, DTNB, DTNBP1, DTWD1, DTWD2, DTX1, DTX2, DTX2P1-UPK3BP1-PMS2P11, DTX3, DTX3L,
DTX4, DTYMK, DUBR, DUOX1, DUOX2, DUOXA1, DUS1L, DUS2, DUS3L, DUS4L, DUSP1, DUSP10, DUSP11, DUSP12, DUSP13B, DUSP14, DUSP15, DUSP16, DUSP18, DUSP19, DUSP2, DUSP21, DUSP22, DUSP23, DUSP26,
DUSP28, DUSP29, DUSP3, DUSP4, DUSP5, DUSP6, DUSP7, DUSP8, DUSP9, DUT, DUT-AS1, DUTP3, DUX4L17, DUX4L18, DUX4L26, DUX4L27, DUX4L28, DUX4L32, DUX4L34, DUX4L45, DUXAP11, DVL1, DVL2, DVL3, DXO,
DYDC1, DYDC2, DYM, DYM-AS1, DYNAP, DYNC1H1, DYNC1I1, DYNC1I2, DYNC1LI1, DYNC1LI2, DYNC1LI2-DT, DYNC2H1, DYNC2I1, DYNC2I2, DYNC2LI1, DYNLL1, DYNLL1P6, DYNLL2, DYNLL2-DT, DYNLRB1, DYNLRB2, DYNLT1, DYNLT2, DYNLT2B, DYNLT3,
DYNLT4, DYNLT5, DYRK1A, DYRK1B, DYRK2, DYRK3, DYRK3-AS1, DYRK4, DYSF, DYTN, DZANK1, DZIP1, DZIP1L, DZIP3, E2F1, E2F2, E2F3, E2F4, E2F5, E2F6, E2F7, E2F8, E4F1, EAF1, EAF2,
EAPP, EARS2, EBAG9, EBF1, EBF2, EBF3, EBF4, EBI3, EBLN1, EBLN3P, EBNA1BP2, EBP, EBPL, ECD, ECE1, ECE1-AS1, ECE2, ECEL1, ECEL1P2, ECH1, ECHDC1, ECHDC2, ECHDC3, ECHS1, ECI1,
ECI1-AS1, ECI2, ECI2-DT, ECM1, ECM2, ECPAS, ECRG4, ECSCR, ECSIT, ECT2, ECT2L, EDA, EDA2R, EDAR, EDARADD, EDC3, EDC4, EDDM13, EDDM3A, EDDM3B, EDEM1, EDEM2, EDEM3, EDF1, EDIL3,
EDIL3-DT, EDN1, EDN2, EDN3, EDNRA, EDNRB, EDRF1, EDRF1-DT, EEA1, EED, EEF1A1, EEF1A1P20, EEF1A1P23, EEF1A1P25, EEF1A1P26, EEF1A1P28, EEF1A1P3, EEF1A1P34, EEF1A1P35, EEF1A1P36, EEF1A1P45, EEF1A1P8, EEF1A2, EEF1AKMT1, EEF1AKMT2,
EEF1AKMT3, EEF1B2, EEF1B2P5, EEF1B2P8, EEF1D, EEF1DP5, EEF1DP6, EEF1E1, EEF1G, EEF2, EEF2K, EEF2KMT, EEFSEC, EEIG1, EEIG2, EEPD1, EFCAB10, EFCAB10-AS1, EFCAB11, EFCAB12, EFCAB13, EFCAB14, EFCAB14-AS1, EFCAB3, EFCAB5,
EFCAB6, EFCAB6-DT, EFCAB7, EFCAB8, EFCAB9, EFCC1, EFEMP1, EFEMP2, EFHB, EFHC1, EFHC2, EFHD1, EFHD2, EFL1, EFL1P2, EFNA1, EFNA2, EFNA3, EFNA4, EFNA4-EFNA3, EFNA5, EFNB1, EFNB2, EFNB3, EFR3A,
EFR3B, EFS, EFTUD2, EGF, EGFL6, EGFL7, EGFL8, EGFLAM, EGFLAM-AS1, EGFLAM-AS2, EGFLAM-AS4, EGFLAM-AS5, EGFR, EGFR-AS1, EGILA, EGLN1, EGLN2, EGLN3, EGOT, EGR1, EGR2, EGR3, EGR4, EHBP1, EHBP1-AS1,
EHBP1L1, EHD1, EHD2, EHD3, EHD4, EHD4-AS1, EHF, EHHADH, EHMT1, EHMT2, EI24, EID1, EID2, EID2B, EID3, EIF1, EIF1AD, EIF1AX, EIF1AXP2, EIF1AY, EIF1B, EIF1P4, EIF1P5, EIF2A, EIF2AK1,
EIF2AK1P1, EIF2AK2, EIF2AK3, EIF2AK3-AS1, EIF2AK3-DT, EIF2AK4, EIF2AP2, EIF2AP4, EIF2B1, EIF2B2, EIF2B3, EIF2B4, EIF2B5, EIF2D, EIF2S1, EIF2S2, EIF2S3, EIF2S3B, EIF3A, EIF3B, EIF3D, EIF3E, EIF3EP2, EIF3EP4, EIF3F,
EIF3FP3, EIF3G, EIF3H, EIF3I, EIF3J, EIF3J-DT, EIF3K, EIF3L, EIF3LP1, EIF3M, EIF4A1, EIF4A1P12, EIF4A1P7, EIF4A2, EIF4A2P4, EIF4A2P5, EIF4A3, EIF4B, EIF4E, EIF4E1B, EIF4E2, EIF4E3, EIF4EBP1, EIF4EBP2, EIF4EBP3,
EIF4ENIF1, EIF4G1, EIF4G2, EIF4G3, EIF4H, EIF5, EIF5A, EIF5A2, EIF5B, EIF6, EIPR1, ELAC1, ELAC2, ELANE, ELAPOR1, ELAPOR2, ELAVL1, ELAVL2, ELAVL3, ELAVL4, ELF1, ELF2, ELF3, ELF4, ELF5,
ELFN1, ELFN1-AS1, ELFN2, ELK1, ELK1P1, ELK3, ELK4, ELL, ELL2, ELL3, ELMO1, ELMO1-AS1, ELMO2, ELMO2P1, ELMO3, ELMOD1, ELMOD2, ELMOD3, ELN, ELN-AS1, ELOA, ELOA-AS1, ELOA2, ELOB, ELOBP1,
ELOBP4, ELOC, ELOCP18, ELOF1, ELOVL1, ELOVL2, ELOVL2-AS1, ELOVL3, ELOVL4, ELOVL5, ELOVL6, ELOVL7, ELP1, ELP2, ELP3, ELP4, ELP4-AS1, ELP5, ELP6, ELSPBP1, EMB, EMBP1, EMC1, EMC1-AS1, EMC10,
EMC2, EMC3, EMC4, EMC6, EMC7, EMC8, EMC9, EMCN, EMD, EME1, EME2, EMG1, EMG1-1, EMID1, EMILIN1, EMILIN2, EMILIN3, EML1, EML2, EML2-AS1, EML3, EML4, EML4-AS1, EML5, EML6,
EMP1, EMP2, EMP3, EMSY, EMSY-DT, EMX1, EMX2, EMX2OS, EN1, EN2, EN2-DT, ENAH, ENAM, ENC1, ENDOD1, ENDOG, ENDOU, ENDOV, ENG, ENGASE, ENHO, ENKD1, ENKUR, ENO1, ENO1-AS1,
ENO2, ENO3, ENO4, ENOPH1, ENOSF1, ENOX1, ENOX2, ENPEP, ENPP1, ENPP2, ENPP3, ENPP4, ENPP5, ENPP6, ENPP7, ENPP7P10, ENPP7P2, ENSA, ENSG00000004866, ENSG00000063587, ENSG00000064489, ENSG00000069712, ENSG00000093100, ENSG00000100101, ENSG00000103200,
ENSG00000103472, ENSG00000103832, ENSG00000105793, ENSG00000105889, ENSG00000106540, ENSG00000108516, ENSG00000111671, ENSG00000111780, ENSG00000111850, ENSG00000112541, ENSG00000114374, ENSG00000115239, ENSG00000115934, ENSG00000116652, ENSG00000116957, ENSG00000118903, ENSG00000118976, ENSG00000119812, ENSG00000120341, ENSG00000120709, ENSG00000122043, ENSG00000122872, ENSG00000124224, ENSG00000124593, ENSG00000125514,
ENSG00000125695, ENSG00000125899, ENSG00000126861, ENSG00000128438, ENSG00000130201, ENSG00000130703, ENSG00000132204, ENSG00000132832, ENSG00000133808, ENSG00000133961, ENSG00000136315, ENSG00000137843, ENSG00000139323, ENSG00000139656, ENSG00000140650, ENSG00000141858, ENSG00000141979, ENSG00000142539, ENSG00000144455, ENSG00000144785, ENSG00000145075, ENSG00000145391, ENSG00000145979, ENSG00000146147, ENSG00000146521,
ENSG00000148362, ENSG00000149557, ENSG00000150076, ENSG00000150526, ENSG00000150732, ENSG00000151067, ENSG00000151327, ENSG00000151611, ENSG00000152926, ENSG00000154874, ENSG00000156273, ENSG00000157021, ENSG00000157306, ENSG00000158169, ENSG00000158747, ENSG00000159216, ENSG00000159239, ENSG00000159247, ENSG00000159712, ENSG00000162840, ENSG00000163156, ENSG00000163602, ENSG00000164053, ENSG00000164393, ENSG00000164616,
ENSG00000165121, ENSG00000166272, ENSG00000166748, ENSG00000166848, ENSG00000166984, ENSG00000167459, ENSG00000167774, ENSG00000167807, ENSG00000168129, ENSG00000168630, ENSG00000168746, ENSG00000168852, ENSG00000169075, ENSG00000169084, ENSG00000169093, ENSG00000169662, ENSG00000170688, ENSG00000170919, ENSG00000171570, ENSG00000171714, ENSG00000172014, ENSG00000172148, ENSG00000172186, ENSG00000172971, ENSG00000173366,
ENSG00000173954, ENSG00000174325, ENSG00000174403, ENSG00000174680, ENSG00000174715, ENSG00000174840, ENSG00000174977, ENSG00000175170, ENSG00000175604, ENSG00000175741, ENSG00000175779, ENSG00000175841, ENSG00000176007, ENSG00000176043, ENSG00000176124, ENSG00000176183, ENSG00000176222, ENSG00000176268, ENSG00000176289, ENSG00000176510, ENSG00000176654, ENSG00000176659, ENSG00000176700, ENSG00000176752, ENSG00000176761,
ENSG00000176882, ENSG00000176912, ENSG00000176923, ENSG00000176933, ENSG00000176998, ENSG00000177173, ENSG00000177261, ENSG00000177337, ENSG00000177738, ENSG00000177776, ENSG00000177803, ENSG00000177822, ENSG00000177855, ENSG00000178457, ENSG00000178631, ENSG00000178636, ENSG00000178654, ENSG00000178734, ENSG00000178882, ENSG00000179038, ENSG00000179082, ENSG00000179101, ENSG00000179141, ENSG00000179277, ENSG00000179362,
ENSG00000179420, ENSG00000179460, ENSG00000179899, ENSG00000179967, ENSG00000179979, ENSG00000180015, ENSG00000180019, ENSG00000180071, ENSG00000180105, ENSG00000180221, ENSG00000180385, ENSG00000180389, ENSG00000180610, ENSG00000180867, ENSG00000181101, ENSG00000181135, ENSG00000181222, ENSG00000181227, ENSG00000181355, ENSG00000181705, ENSG00000181741, ENSG00000182000, ENSG00000182057, ENSG00000182109, ENSG00000182257,
ENSG00000182351, ENSG00000182621, ENSG00000182625, ENSG00000182912, ENSG00000183055, ENSG00000183122, ENSG00000183148, ENSG00000183308, ENSG00000183432, ENSG00000183514, ENSG00000183586, ENSG00000183663, ENSG00000183674, ENSG00000183688, ENSG00000183929, ENSG00000184012, ENSG00000184055, ENSG00000184068, ENSG00000184188, ENSG00000184220, ENSG00000184414, ENSG00000184523, ENSG00000184617, ENSG00000185168, ENSG00000185275,
ENSG00000185641, ENSG00000185960, ENSG00000186047, ENSG00000186152, ENSG00000186184, ENSG00000186301, ENSG00000186369, ENSG00000186448, ENSG00000186493, ENSG00000186676, ENSG00000186854, ENSG00000186940, ENSG00000187103, ENSG00000187172, ENSG00000187472, ENSG00000187534, ENSG00000187536, ENSG00000187695, ENSG00000187762, ENSG00000187812, ENSG00000187952, ENSG00000188002, ENSG00000188185, ENSG00000188223, ENSG00000188280,
ENSG00000188365, ENSG00000188459, ENSG00000188477, ENSG00000188707, ENSG00000188765, ENSG00000188850, ENSG00000189145, ENSG00000196085, ENSG00000196096, ENSG00000196295, ENSG00000196301, ENSG00000196390, ENSG00000196433, ENSG00000196593, ENSG00000196605, ENSG00000196656, ENSG00000196741, ENSG00000196826, ENSG00000196951, ENSG00000197099, ENSG00000197182, ENSG00000197258, ENSG00000197376, ENSG00000197445, ENSG00000197536,
ENSG00000197582, ENSG00000197670, ENSG00000197692, ENSG00000197794, ENSG00000197912, ENSG00000197943, ENSG00000197991, ENSG00000198106, ENSG00000198211, ENSG00000198406, ENSG00000198454, ENSG00000198526, ENSG00000198788, ENSG00000198923, ENSG00000198948, ENSG00000199218, ENSG00000199319, ENSG00000199415, ENSG00000199622, ENSG00000199719, ENSG00000199730, ENSG00000199831, ENSG00000199883, ENSG00000199906, ENSG00000199927,
ENSG00000200084, ENSG00000200091, ENSG00000200131, ENSG00000200243, ENSG00000200475, ENSG00000200488, ENSG00000200570, ENSG00000200832, ENSG00000200890, ENSG00000200895, ENSG00000200966, ENSG00000201066, ENSG00000201474, ENSG00000201533, ENSG00000201581, ENSG00000201583, ENSG00000201640, ENSG00000201715, ENSG00000201912, ENSG00000201931, ENSG00000202093, ENSG00000202099, ENSG00000202249, ENSG00000202260, ENSG00000202360,
ENSG00000202415, ENSG00000203262, ENSG00000203307, ENSG00000203321, ENSG00000203363, ENSG00000203387, ENSG00000203395, ENSG00000203435, ENSG00000203441, ENSG00000203497, ENSG00000203531, ENSG00000203546, ENSG00000203647, ENSG00000203648, ENSG00000203706, ENSG00000203709, ENSG00000203761, ENSG00000203804, ENSG00000203825, ENSG00000204003, ENSG00000204011, ENSG00000204055, ENSG00000204060, ENSG00000204071, ENSG00000204121,
ENSG00000204183, ENSG00000204188, ENSG00000204253, ENSG00000204352, ENSG00000204365, ENSG00000204403, ENSG00000204422, ENSG00000204528, ENSG00000204529, ENSG00000204584, ENSG00000204637, ENSG00000204685, ENSG00000204709, ENSG00000204791, ENSG00000204860, ENSG00000204872, ENSG00000204894, ENSG00000205018, ENSG00000205056, ENSG00000205100, ENSG00000205105, ENSG00000205312, ENSG00000205360, ENSG00000205361, ENSG00000205412,
ENSG00000205414, ENSG00000205424, ENSG00000205464, ENSG00000205488, ENSG00000205534, ENSG00000205579, ENSG00000205622, ENSG00000205682, ENSG00000205716, ENSG00000205754, ENSG00000205794, ENSG00000205822, ENSG00000205955, ENSG00000205971, ENSG00000206090, ENSG00000206120, ENSG00000206144, ENSG00000206145, ENSG00000206417, ENSG00000206549, ENSG00000206702, ENSG00000206828, ENSG00000207922, ENSG00000211643, ENSG00000211674,
ENSG00000211678, ENSG00000211682, ENSG00000212127, ENSG00000212371, ENSG00000212528, ENSG00000212555, ENSG00000212743, ENSG00000212769, ENSG00000212952, ENSG00000212961, ENSG00000212978, ENSG00000213003, ENSG00000213014, ENSG00000213016, ENSG00000213025, ENSG00000213036, ENSG00000213046, ENSG00000213050, ENSG00000213058, ENSG00000213060, ENSG00000213076, ENSG00000213078, ENSG00000213082, ENSG00000213110, ENSG00000213120,
ENSG00000213122, ENSG00000213126, ENSG00000213131, ENSG00000213148, ENSG00000213149, ENSG00000213150, ENSG00000213160, ENSG00000213172, ENSG00000213174, ENSG00000213177, ENSG00000213184, ENSG00000213187, ENSG00000213194, ENSG00000213204, ENSG00000213212, ENSG00000213228, ENSG00000213232, ENSG00000213234, ENSG00000213237, ENSG00000213250, ENSG00000213264, ENSG00000213277, ENSG00000213279, ENSG00000213297, ENSG00000213300,
ENSG00000213301, ENSG00000213310, ENSG00000213386, ENSG00000213403, ENSG00000213406, ENSG00000213409, ENSG00000213430, ENSG00000213438, ENSG00000213440, ENSG00000213443, ENSG00000213449, ENSG00000213450, ENSG00000213452, ENSG00000213486, ENSG00000213498, ENSG00000213513, ENSG00000213514, ENSG00000213522, ENSG00000213526, ENSG00000213536, ENSG00000213539, ENSG00000213540, ENSG00000213558, ENSG00000213560, ENSG00000213561,
ENSG00000213569, ENSG00000213587, ENSG00000213594, ENSG00000213601, ENSG00000213620, ENSG00000213630, ENSG00000213644, ENSG00000213655, ENSG00000213667, ENSG00000213673, ENSG00000213697, ENSG00000213703, ENSG00000213711, ENSG00000213724, ENSG00000213731, ENSG00000213747, ENSG00000213761, ENSG00000213783, ENSG00000213786, ENSG00000213790, ENSG00000213866, ENSG00000213875, ENSG00000213877, ENSG00000213888, ENSG00000213904,
ENSG00000213925, ENSG00000213946, ENSG00000213964, ENSG00000213981, ENSG00000213987, ENSG00000213999, ENSG00000214003, ENSG00000214018, ENSG00000214020, ENSG00000214031, ENSG00000214041, ENSG00000214067, ENSG00000214077, ENSG00000214106, ENSG00000214110, ENSG00000214111, ENSG00000214121, ENSG00000214125, ENSG00000214132, ENSG00000214141, ENSG00000214145, ENSG00000214178, ENSG00000214189, ENSG00000214195, ENSG00000214200,
ENSG00000214222, ENSG00000214244, ENSG00000214264, ENSG00000214265, ENSG00000214283, ENSG00000214288, ENSG00000214289, ENSG00000214297, ENSG00000214298, ENSG00000214301, ENSG00000214321, ENSG00000214330, ENSG00000214347, ENSG00000214354, ENSG00000214366, ENSG00000214369, ENSG00000214405, ENSG00000214429, ENSG00000214433, ENSG00000214439, ENSG00000214455, ENSG00000214533, ENSG00000214534, ENSG00000214546, ENSG00000214549,
ENSG00000214559, ENSG00000214578, ENSG00000214581, ENSG00000214593, ENSG00000214646, ENSG00000214669, ENSG00000214695, ENSG00000214759, ENSG00000214772, ENSG00000214788, ENSG00000214796, ENSG00000214812, ENSG00000214821, ENSG00000214826, ENSG00000214853, ENSG00000214857, ENSG00000214867, ENSG00000214875, ENSG00000214883, ENSG00000214890, ENSG00000214900, ENSG00000214975, ENSG00000214999, ENSG00000215006, ENSG00000215023,
ENSG00000215049, ENSG00000215067, ENSG00000215096, ENSG00000215097, ENSG00000215105, ENSG00000215110, ENSG00000215117, ENSG00000215124, ENSG00000215146, ENSG00000215154, ENSG00000215156, ENSG00000215158, ENSG00000215165, ENSG00000215177, ENSG00000215184, ENSG00000215221, ENSG00000215223, ENSG00000215237, ENSG00000215283, ENSG00000215286, ENSG00000215296, ENSG00000215297, ENSG00000215349, ENSG00000215367, ENSG00000215380,
ENSG00000215409, ENSG00000215418, ENSG00000215440, ENSG00000215447, ENSG00000215452, ENSG00000215464, ENSG00000215477, ENSG00000215478, ENSG00000215482, ENSG00000215483, ENSG00000215486, ENSG00000215492, ENSG00000215493, ENSG00000215546, ENSG00000215571, ENSG00000215720, ENSG00000215734, ENSG00000215790, ENSG00000215802, ENSG00000215838, ENSG00000215878, ENSG00000215900, ENSG00000215905, ENSG00000216331, ENSG00000216378,
ENSG00000216412, ENSG00000216425, ENSG00000216475, ENSG00000216519, ENSG00000216621, ENSG00000216624, ENSG00000216657, ENSG00000216723, ENSG00000216740, ENSG00000216775, ENSG00000216813, ENSG00000216859, ENSG00000217041, ENSG00000217078, ENSG00000217085, ENSG00000217094, ENSG00000217135, ENSG00000217159, ENSG00000217195, ENSG00000217268, ENSG00000217372, ENSG00000217404, ENSG00000217408, ENSG00000217447, ENSG00000217488,
ENSG00000217495, ENSG00000217527, ENSG00000217566, ENSG00000217585, ENSG00000217631, ENSG00000217643, ENSG00000217718, ENSG00000217746, ENSG00000217783, ENSG00000217786, ENSG00000217801, ENSG00000217805, ENSG00000217824, ENSG00000217825, ENSG00000217862, ENSG00000218018, ENSG00000218029, ENSG00000218048, ENSG00000218125, ENSG00000218143, ENSG00000218175, ENSG00000218180, ENSG00000218187, ENSG00000218198, ENSG00000218213,
ENSG00000218226, ENSG00000218261, ENSG00000218283, ENSG00000218313, ENSG00000218363, ENSG00000218483, ENSG00000218502, ENSG00000218586, ENSG00000218596, ENSG00000218617, ENSG00000218672, ENSG00000218713, ENSG00000218732, ENSG00000218749, ENSG00000218757, ENSG00000218772, ENSG00000218792, ENSG00000218890, ENSG00000218902, ENSG00000218976, ENSG00000218980, ENSG00000218996, ENSG00000219159, ENSG00000219163, ENSG00000219222,
ENSG00000219273, ENSG00000219284, ENSG00000219329, ENSG00000219368, ENSG00000219392, ENSG00000219453, ENSG00000219487, ENSG00000219491, ENSG00000219507, ENSG00000219532, ENSG00000219549, ENSG00000219565, ENSG00000219575, ENSG00000219582, ENSG00000219608, ENSG00000219681, ENSG00000219702, ENSG00000219703, ENSG00000219747, ENSG00000219758, ENSG00000219891, ENSG00000219926, ENSG00000219992, ENSG00000219993, ENSG00000220076,
ENSG00000220139, ENSG00000220204, ENSG00000220256, ENSG00000220326, ENSG00000220343, ENSG00000220347, ENSG00000220370, ENSG00000220377, ENSG00000220378, ENSG00000220412, ENSG00000220446, ENSG00000220515, ENSG00000220541, ENSG00000220585, ENSG00000220635, ENSG00000220643, ENSG00000220660, ENSG00000220666, ENSG00000220695, ENSG00000220730, ENSG00000220734, ENSG00000220758, ENSG00000220804, ENSG00000220831, ENSG00000220871,
ENSG00000220884, ENSG00000220908, ENSG00000220937, ENSG00000220949, ENSG00000221031, ENSG00000221406, ENSG00000221514, ENSG00000221562, ENSG00000221711, ENSG00000221753, ENSG00000221857, ENSG00000221930, ENSG00000221990, ENSG00000222005, ENSG00000222024, ENSG00000222030, ENSG00000222438, ENSG00000222439, ENSG00000222448, ENSG00000222449, ENSG00000222496, ENSG00000222744, ENSG00000222895, ENSG00000223006, ENSG00000223012,
ENSG00000223039, ENSG00000223117, ENSG00000223282, ENSG00000223313, ENSG00000223349, ENSG00000223353, ENSG00000223396, ENSG00000223398, ENSG00000223401, ENSG00000223403, ENSG00000223427, ENSG00000223436, ENSG00000223452, ENSG00000223458, ENSG00000223473, ENSG00000223475, ENSG00000223476, ENSG00000223478, ENSG00000223485, ENSG00000223488, ENSG00000223495, ENSG00000223503, ENSG00000223508, ENSG00000223519, ENSG00000223538
